GO term: glycine hydroxymethyltransferase activity
Species: Xenopus tropicalis
Database: Gene Ontology annotations
Description: Catalysis of the reaction: (6R)-5,10-methylene-5,6,7,8-tetrahydrofolate + glycine + H2O = (6S)-5,6,7,8-tetrahydrofolate + L-serine.
Identifier: GO:0004372
Parent terms: is a hydroxymethyl-, formyl- and related transferase activity
Aspect: molecular function
Evidence codes: IBA biological aspect of ancestor; IEA electronic annotation

Genes annotated directly (2):
- shmt1 (serine hydroxymethyltransferase 1 (soluble)): enables, IEA; IBA
- shmt2 (serine hydroxymethyltransferase 2 (mitochondrial)): enables, IEA; IBA
